# P5.paa(WBbt:0007253)

Organism: Caenorhabditis elegans
Source: WormEnrichr library Anatomic Associations WormBase 2018
Set type: genes associated with an anatomical structure

Genes (28):
- lin-36 (Protein lin-36)
- ddb-1 (DNA damage-binding protein 1)
- lst-5 (C2H2-type domain-containing protein)
- ect-2 (Protein ECT2)
- plx-1 (Sema domain-containing protein)
- vang-1 (Vang-like protein)
- sur-2 (Mediator of RNA polymerase II transcription subunit 23)
- sel-2 (Putative neurobeachin homolog)
- alx-1 (Apoptosis-linked gene 2-interacting protein X 1)
- dre-1 (F-box domain-containing protein;F-box protein dre-1)
- egl-18 (Putative transcription factor egl-18)
- cki-2 (Cyclin-dependent kinase inhibitor domain-containing protein)
- mir-84 (ncRNA)
- egl-17 (uncharacterized protein)
- mom-2 (Protein mom-2)
- ceh-20 (Homeobox protein ceh-20)
- eps-8 (SAM domain-containing protein;SH3 domain-containing protein)
- cdf-1 (Cation diffusion facilitator family protein 1;Zinc transporter 1)
- daf-12 (Nuclear hormone receptor HR3;Nuclear hormone receptor family member daf-12)
- cwn-2 (Protein Wnt-2)
- eor-2 (EOR-2)
- dab-1 (PID domain-containing protein)
- smp-1 (Sema domain-containing protein;Semaphorin-1A)
- lin-25 (Protein lin-25)
- dep-1 (Receptor-type tyrosine-protein phosphatase dep-1)
- lin-17 (Frizzled-4)
- eor-1 (C2H2-type domain-containing protein;Zinc finger protein)
- let-765 (Protein strawberry notch homolog)
